congenital myopathy 26
Xenopus tropicalis, Alliance of Genome Resources disease annotations

A congenital myopathy characterized by limb muscle weakness and mild motor delay apparent from infancy that has material basis in heterozygous mutation in the TUBA4A gene on chromosome 2q35.

Identifier: DOID:0061257
Synonyms: CMYO26
Parent terms: is a autosomal dominant disease; is a congenital myopathy
Evidence codes: IEA electronic annotation

Associated genes (1):
- tuba4a (tubulin alpha 4a): implicated via orthology, IEA based on TUBA4A (Hsa)
